GO term: cellular response to iron(III) ion
Species: Homo sapiens
Database: Gene Ontology annotations
Description: Any process that results in a change in state or activity of a cell (in terms of movement, secretion, enzyme production, gene expression, etc.) as a result of an iron(III) ion stimulus.
Identifier: GO:0071283
Synonyms: cellular response to iron(III)
Parent terms: is a response to iron(III) ion; is a cellular response to iron ion
Aspect: biological process
Evidence codes: IEA electronic annotation

Genes annotated directly (1):
- CCNB1 (cyclin B1): involved in, IEA
